Gene list: Wnt signaling
Organism: Homo sapiens
Source: Harmonizome dataset WikiPathways Pathways 2024
Set type: pathway
Association: protein-pathway associations from curated pathways
Measurement: association by literature curation
Link: https://www.wikipathways.org/pathways/WP428.html

Genes (113):
- DVL1 (dishevelled segment polarity protein 1)
- PPP3CA (protein phosphatase 3 catalytic subunit alpha)
- CER1 (cerberus 1, DAN family BMP antagonist)
- NLK (nemo like kinase)
- FZD6 (frizzled class receptor 6)
- CTNNBIP1 (catenin beta interacting protein 1)
- CSNK1A1 (casein kinase 1 alpha 1)
- FZD7 (frizzled class receptor 7)
- DAAM2 (dishevelled associated activator of morphogenesis 2)
- PLCB4 (phospholipase C beta 4)
- CTBP2 (C-terminal binding protein 2)
- CHD8 (chromodomain helicase DNA binding protein 8)
- SOX17 (SRY-box transcription factor 17)
- FZD2 (frizzled class receptor 2)
- WNT11 (Wnt family member 11)
- ROR2 (ROR family WNT receptor 2)
- DKK2 (dickkopf Wnt signaling pathway inhibitor 2)
- WNT1 (Wnt family member 1)
- ROR1 (ROR family WNT receptor 1)
- MAP3K7 (mitogen-activated protein kinase kinase kinase 7)
- WNT16 (Wnt family member 16)
- WNT2 (Wnt family member 2)
- CSNK2B (casein kinase 2 beta)
- CTBP1 (C-terminal binding protein 1)
- PLAU (plasminogen activator, urokinase)
- INVS (inversin)
- WNT7A (Wnt family member 7A)
- WIF1 (Wnt inhibitory factor 1)
- CSNK1E (casein kinase 1 epsilon)
- WNT5B (Wnt family member 5B)
- FOSL1 (FOS like 1, AP-1 transcription factor subunit)
- GSK3B (glycogen synthase kinase 3 beta)
- NKD2 (NKD inhibitor of Wnt signaling pathway 2)
- WNT7B (Wnt family member 7B)
- PRICKLE1 (prickle planar cell polarity protein 1)
- SFRP1 (secreted frizzled related protein 1)
- CXXC4 (CXXC finger protein 4)
- FZD8 (frizzled class receptor 8)
- PPP3R1 (protein phosphatase 3 regulatory subunit B, alpha)
- LRP5 (LDL receptor related protein 5)
- CAMK2A (calcium/calmodulin dependent protein kinase II alpha)
- SOST (sclerostin)
- SFRP4 (secreted frizzled related protein 4)
- SENP2 (SUMO specific peptidase 2)
- DAAM1 (dishevelled associated activator of morphogenesis 1)
- WNT3 (Wnt family member 3)
- NFATC1 (nuclear factor of activated T cells 1)
- WNT10B (Wnt family member 10B)
- SFRP2 (secreted frizzled related protein 2)
- NFATC2 (nuclear factor of activated T cells 2)
- TCF7L1 (transcription factor 7 like 1)
- CAMK2D (calcium/calmodulin dependent protein kinase II delta)
- MAPK8 (mitogen-activated protein kinase 8)
- FZD10 (frizzled class receptor 10)
- PLCB3 (phospholipase C beta 3)
- TCF7L2 (transcription factor 7 like 2)
- DVL2 (dishevelled segment polarity protein 2)
- PORCN (porcupine O-acyltransferase)
- FZD3 (frizzled class receptor 3)
- CSNK2A2 (casein kinase 2 alpha 2)
- CAMK2B (calcium/calmodulin dependent protein kinase II beta)
- LEF1 (lymphoid enhancer binding factor 1)
- TCF7 (transcription factor 7)
- LRP6 (LDL receptor related protein 6)
- SERPINF1 (serpin family F member 1)
- ROCK2 (Rho associated coiled-coil containing protein kinase 2)
- PLCB1 (phospholipase C beta 1)
- FZD5 (frizzled class receptor 5)
- CSNK2A3 (casein kinase 2 alpha 3)
- CSNK2A1 (casein kinase 2 alpha 1)
- FZD9 (frizzled class receptor 9)
- VANGL1 (VANGL planar cell polarity protein 1)
- VANGL2 (VANGL planar cell polarity protein 2)
- GPC4 (glypican 4)
- KREMEN1 (kringle containing transmembrane protein 1)
- PRKCG (protein kinase C gamma)
- PPP3CC (protein phosphatase 3 catalytic subunit gamma)
- NFATC4 (nuclear factor of activated T cells 4)
- PLCB2 (phospholipase C beta 2)
- RHOA (ras homolog family member A)
- JUN (Jun proto-oncogene, AP-1 transcription factor subunit)
- RAC1 (Rac family small GTPase 1)
- WNT2B (Wnt family member 2B)
- RYK (receptor like tyrosine kinase)
- CCND3 (cyclin D3)
- SFRP5 (secreted frizzled related protein 5)
- NFATC3 (nuclear factor of activated T cells 3)
- FRAT2 (FRAT regulator of Wnt signaling pathway 2)
- PRKCA (protein kinase C alpha)
- FRAT1 (FRAT regulator of Wnt signaling pathway 1)
- APC (APC regulator of Wnt signaling pathway)
- NOTUM (notum, palmitoleoyl-protein carboxylesterase)
- DVL3 (dishevelled segment polarity protein 3)
- WNT10A (Wnt family member 10A)
- CCND1 (cyclin D1)
- PRICKLE2 (prickle planar cell polarity protein 2)
- CAMK2G (calcium/calmodulin dependent protein kinase II gamma)
- WNT4 (Wnt family member 4)
- NKD1 (NKD inhibitor of Wnt signaling pathway 1)
- MAPK9 (mitogen-activated protein kinase 9)
- MYC (MYC proto-oncogene, bHLH transcription factor)
- AXIN1 (axin 1)
- DKK4 (dickkopf Wnt signaling pathway inhibitor 4)
- CTNNB1 (catenin beta 1)
- DKK1 (dickkopf Wnt signaling pathway inhibitor 1)
- WNT5A (Wnt family member 5A)
- PPP3R2 (protein phosphatase 3 regulatory subunit B, beta)
- PPP3CB (protein phosphatase 3 catalytic subunit beta)
- WNT3A (Wnt family member 3A)
- PRKCB (protein kinase C beta)
- FZD1 (frizzled class receptor 1)
- WNT6 (Wnt family member 6)
- CCND2 (cyclin D2)
